Organism: Homo sapiens
Source: Harmonizome
Chemical ligand-receptor interactions curated by experts

## [3H]eprosartan
Genes: AGTR1

## [3H]JB-93182
Genes: CCKBR

## [Leu31 Pro34]NPY (pig)
Genes: NPY1R, NPY2R, NPY4R, NPY5R

## ω-grammotoxin SIA
Genes: CACNA1A, CACNA1B

## 3-pyridine-acetic acid
Genes: HCAR2

## L-759 656
Genes: CNR2

## [Trp23 Tyr36]PTHrP-(1-36)-NH2 (human)
Genes: PTH1R, PTH2R

## variant MCH
Genes: MCHR1

## L-764406
Genes: PPARG

## cyclo(7-12) Des-AA1 2 5-[Glu7 D-Trp8 IAmp9 m-I-Tyr11 hhLys12]SRIF
Genes: SSTR1

## [125I]PP (human)
Genes: NPY4R

## [Lys5 Me-Leu9 Nle10]NKA-(4-10)
Genes: TACR2

## secretin-(5-27) (pig)
Genes: SCTR

## [3H]SQ-29548
Genes: TBXA2R

## [18F]FPIT
Genes: GRM1

## [125I]exendin-(9-39)
Genes: GLP1R

## [3H]estrone-3-sulphate
Genes: SLCO1A2, SLCO1B1, SLCO1C1, SLCO2B1, SLCO3A1, SLCO4A1

## [125I]H3-B/INSL5 A chimera
Genes: RXFP3, RXFP4

## [D-Ala2]deltorphin II
Genes: OPRD1

## [D-Trp12 Tyr34]PTH-(7-34) (bovine)
Genes: PTH1R, PTH2R

## [3H]A778317
Genes: TRPV1

## d[Leu4]LVP
Genes: AVPR1A, AVPR1B, AVPR2, OXTR

## [3H]gabazine
Genes: GABRA1, GABRA2, GABRA3, GABRA4, GABRA5, GABRA6

## [3H]M-MPEP
Genes: GRM5

## [3H]irbesartan
Genes: AGTR1

## [3H]dihydrotestosterone
Genes: AR

## latanoprost (isopropyl ester)
Genes: PTGFR

## 3-phenyl-CPP
Genes: CLCNKA, CLCNKB

## [3H]L158809
Genes: AGTR1

## galanin(1-19) (rat/mouse)
Genes: GALR2, GALR3


Collection: Guide to Pharmacology Chemical Ligands of Receptors
